Curated Gene Ontology annotations of one organism
Evidence codes: IDA direct assay

antibiotic biosynthetic process (biological process, GO:0017000)
- cloQ (4-hydroxyphenylpyruvate 3-dimethylallyltransferase): involved in, IDA PMID:12618544

prenyltransferase activity (molecular function, GO:0004659)
- cloQ: enables, IDA PMID:12618544

transferase activity, transferring alkyl or aryl (other than methyl) groups (molecular function, GO:0016765)
- cloQ: enables, IDA PMID:12618544

Organism: Streptomyces roseochromogenus subsp. oscitans
